succinyl-CoA binding
Bos taurus, Gene Ontology annotations

Binding to succinyl-CoA, an omega-carboxyacyl-CoA having succinoyl as the S-acyl component.

Identifier: GO:0120226
Synonyms: succinyl-coenzyme A binding
Parent terms: is a acyl-CoA binding
Aspect: molecular function
Evidence codes: IEA electronic annotation; ISS sequence or structural similarity

Genes annotated directly (1):
- NME1 (non-metastatic cells 1, protein (NM23A) expressed in): enables, ISS; IEA
